Organism: Homo sapiens
Source: Harmonizome dataset NURSA Protein-Protein Interactions
Set type: interacting protein
Association: protein-protein associations by co-occurrence of proteins in complexes recovered using IP-MS
Measurement: protein complex by immuno-precipitation followed by mass spectrometry

Genes (4):
MED4, MED12, MED23, MED24

Gene list: MED15
mediator complex subunit 15. The protein encoded by this gene is a subunit of the multiprotein complexes PC2 and ARC/DRIP and may function as a transcriptional coactivator in RNA polymerase II transcription. This gene contains stretches of trinucleotide repeats and is located in the chromosome 22 region which is deleted in DiGeorge syndrome. Alternative splicing results in multiple transcript variants. [provided by RefSeq, Jun 2014] (NCBI Entrez Gene Database, 51586)
Link: http://www.ncbi.nlm.nih.gov/gene/51586
